ZIC4 (Zic family zinc finger 4)
Homo sapiens, ChEA3 tissue library, adipose

Content: genes co-expressed with the factor in samples of this tissue

Co-expressed genes (300):
ZIC1, LIPC, IL20RB, FBLN1, PRR16, GAL3ST4, EHD3, HS6ST1, MASP1, IGDCC4, GLI3, DIRC1, TIPE3, ZEB1, C1QTNF6, BDH2P1, LRATD1, PIF1, RPS2P55, ZNHIT6, RECK, ULBP1, GCNT1, FUT8, LSP1P2,
ZNF843, RP11-824M15.3, SNAI2, PCOLCE, IL19, MARCHF10, HOXC11, TANC2, GNG4, SPATS2, CHN1, TEX29, TMEM52B, TRBV5-8, GPHRA, AGMAT, RASL11B, KLHL35, SLC44A1, RPS6KA2, CHEK1, SMKR1, SPRED3, FAM131B, MEIS3,
TMPRSS6, TOX, MOCOS, EBPL, TSPAN5, TMEFF2, CCN4, CCDC136, TBX1, OLFML3, CTHRC1, CHEK2, AK5, PTX3, MTND1P8, TRNP1, PCLAF, FBLN5, FBXL18, VWDE, STXBP6, HOXC10, PTGDR2, ADAMTS7P4, C6orf132,
SULT2A1, PIWIL1, ANKRD13C-DT, KCNN1, RP13-254B10.1, SPACA9, PCDHGA6, NXN, MAST1, SCN8A, GRIN2D, PTGES3L, SAP30, LRRTM3, DQX1, ITGA10, SPACA6, PCBP3, TRPV4, APOBEC3F, ZNF365, AC008132.13, AC017081.1, AC017081.3, LTBR,
PSPN, HTR1B, GOLM1, IL36R, TMEM45A, FGF5, GTF2H2, BCAS4, HNRNPA3P11, RAET1K, MYT1L, HMGB1P39, MTCO1P25, CPT1C, NR1I3, RPS2P46, ZNF556, SPATA33, PDIA5, PCDH11Y, GPR63, PTGFR, AC110926.4, CACNA1C, BRPF3,
GALNT5, RSPH10B2, LYPD5, POPDC1, KRT8P14, RUNX2, TBC1D8B, S1PR2, CLIP3, AL356289.1, LINC02572, ATP6V1G2, PHETA2, ORC6, FAM227A, USP43, RP11-49I11.2, SGCD, RP1L1, AC007325.1, ZNF716, GPSM2, PRSS40A, SLC22A11, CACNG8,
SHOX2, TSPAN10, RPL29P19, TPM4, PRSS30P, MDGA1, COX6B2, TMEM171, ECM1, ORAI2, CRMP1, LRRK1, ARL10, PCDH11X, SYTL2, SLC26A8, C2orf81, TLX2, P2RX5-TAX1BP3, SLC44A3-AS1, HRG, CYP19A1, SFT2D2, HAP1, RHBG,
ABC13-47488600E17.1, ALPK2, SPIRE2, TLCD3B, PRR19, KCTD1, THY1, B3GALT5, RPL7P46, ANKRD34A, RP11-452G18.2, OPN3, SLC13A5, LMX1B, PRKCA, RP11-100G15.7, CMTM1, DLG5, SLC39A4, DPYSL5, PACRGL, SPATA31F1, STAC2, ST3GAL2, ISG20L2,
CORIN, RP11-613M5.2, COL7A1, RP11-325O24.5, ZNF215, AC010412.1, AC022405.1, TMED3, GJA3, CFAP74, EYA3, SLITRK1, GPC2, C2CD3, RPL39L, PSG2, RP11-722G7.1, ENTREP3, GABRP, GSG1, BLOC1S6, MYO1D, TTLL6, KCNG1, CFAP54,
SULT1B1, RP11-58E21.1, BEND6, AP005901.1, RPS6P20, PRXL2C, SCGB3A2, REXO1L1P, PPP2R2C, NT5DC2, MORC4, PCDHGA12, CRX, SLC38A4, UGT2A1, PCSK5, SFTPB, RNF115, TICAM1, SPMAP2L, RTN4RL2, FAM221B, NIFK, SLC5A5, TIMM8AP1,
KCNIP3, HHLA2, ZNF490, GNB5, ASTN2, MRC2, CTC-281F24.5, MTHFD2, ANKRD11, RP11-240B13.2, DMBX1, HHLA1, ACTR3B, FBXW8, IZUMO2, ATP8B3, KCNH6, C13orf42, SLC19A4P, DNAJC22, RP11-624J6.2, C20orf141, LAMB1, AC098614.2, USP17L23,
MOBP, RASEF, TRBV13, CHD3, TCAM1P, ORC4, CFAP92, CELSR3, P3H1, KCNJ9, RP1-152L7.5, CCDC150, TMEM145, RP11-33O4.2, KIAA1328, FOXL2, ADAMTSL3, PCDHGA7, TWIST2, MUC17, RPLP0P2, AC141586.5, AC009299.4, CREB3L1, CCBE1
